Organism: Homo sapiens
Source: Harmonizome dataset HMDB Metabolites of Enzymes
Set type: metabolite
Association: protein-metabolite associations by manual literature curation
Measurement: association by literature curation

Genes (34):
- LIPE (lipase E, hormone sensitive type)
- MOGAT2 (monoacylglycerol O-acyltransferase 2)
- LIPF (lipase F, gastric type)
- MOGAT3 (monoacylglycerol O-acyltransferase 3)
- PNPLA3 (patatin like domain 3, 1-acylglycerol-3-phosphate O-acyltransferase)
- APOB (apolipoprotein B)
- CD36 (CD36 molecule (CD36 blood group))
- APOA5 (apolipoprotein A5)
- PNPLA4 (patatin like domain 4, phospholipase and triacylglycerol lipase)
- LIPC (lipase C, hepatic type)
- MTTP (microsomal triglyceride transfer protein)
- LIPA (lipase A, lysosomal acid type)
- PLB1 (phospholipase B1)
- CEL (carboxyl ester lipase)
- DGAT2 (diacylglycerol O-acyltransferase 2)
- MGLL (monoglyceride lipase)
- LPL (lipoprotein lipase)
- APOA1 (apolipoprotein A1)
- CES1 (carboxylesterase 1)
- LIPG (lipase G, endothelial type)
- APOC3 (apolipoprotein C3)
- PNLIPRP2 (pancreatic lipase related protein 2 (gene/pseudogene))
- CPT1A (carnitine palmitoyltransferase 1A)
- APOA4 (apolipoprotein A4)
- PNLIPRP1 (pancreatic lipase related protein 1)
- CPT2 (carnitine palmitoyltransferase 2)
- DGAT1 (diacylglycerol O-acyltransferase 1)
- CPT1B (carnitine palmitoyltransferase 1B)
- SLC27A1 (solute carrier family 27 member 1)
- MOGAT1 (monoacylglycerol O-acyltransferase 1)
- P4HB (prolyl 4-hydroxylase subunit beta)
- PNLIP (pancreatic lipase)
- APOE (apolipoprotein E)
- CETP (cholesteryl ester transfer protein)

Gene list: TG(20:3(5Z,8Z,11Z)/24:0/20:3n6)
Link: http://www.hmdb.ca/metabolites/HMDB50983
